Organism: Rattus norvegicus
Source: Rat Genome Database, Mammalian Phenotype annotations

Genes whose perturbation gives this phenotype (4):
- Ccdc39 (coiled-coil domain 39 molecular ruler complex subunit): PMID:31771992
- Sh2b3 (SH2B adaptor protein 3): PMID:25628389
- P2ry2 (purinergic receptor P2Y2): PMID:19155635
- Cftr (CF transmembrane conductance regulator): PMID:24608905

Phenotype: increased neutrophil cell number
greater than normal number of the immature or mature forms of a granular leukocyte that in its mature form has a nucleus with three to five lobes connected by slender threads of chromatin, and cytoplasm containing fine inconspicuous granules and stainable by neutral dyes
Identifier: MP:0000219
Synonyms: increased neutrophil count; increased neutrophil number; neutrophilia
Parent terms: is a increased granulocyte number; is a abnormal neutrophil cell number
